# PMC6262310-Table 4.XLSX-miR-484-TGFBR2 TGFBR2

Organism: Homo sapiens
Source: Enrichr library Rummagene kinases
Set type: gene sets mined from supplementary tables of open-access papers
Resource: https://rummagene.com/

Genes (28):
- AP1G1 (adaptor related protein complex 1 subunit gamma 1)
- C3 (complement C3)
- CTNNBIP1 (catenin beta interacting protein 1)
- CYLD (CYLD lysine 63 deubiquitinase)
- DOCK2 (dedicator of cytokinesis 2)
- ESRRA (estrogen related receptor alpha)
- GLI2 (GLI family zinc finger 2)
- GNL1 (G protein nucleolar 1)
- GPR68 (G protein-coupled receptor 68)
- HNRNPC (heterogeneous nuclear ribonucleoprotein C)
- HNRNPCL1 (heterogeneous nuclear ribonucleoprotein C like 1)
- HNRNPCL2 (heterogeneous nuclear ribonucleoprotein C like 2)
- HNRNPCL4 (heterogeneous nuclear ribonucleoprotein C like 4)
- IL18R1 (interleukin 18 receptor 1)
- JAK3 (Janus kinase 3)
- NFATC2 (nuclear factor of activated T cells 2)
- P2RX7 (purinergic receptor P2X 7)
- PIK3CD (phosphatidylinositol-4,5-bisphosphate 3-kinase catalytic subunit delta)
- POU4F1 (POU class 4 homeobox 1)
- PREX1 (phosphatidylinositol-3,4,5-trisphosphate dependent Rac exchange factor 1)
- PRKCA (protein kinase C alpha)
- RORC (RAR related orphan receptor C)
- SHH (sonic hedgehog signaling molecule)
- STAT5B (signal transducer and activator of transcription 5B)
- TSC1 (TSC complex subunit 1)
- ZBTB7B (zinc finger and BTB domain containing 7B)
- ZEB1 (zinc finger E-box binding homeobox 1)
- ZMIZ1 (zinc finger MIZ-type containing 1)

Study: PMC6262310
